# protein tag (GO:0031386)

Organism: Rattus norvegicus
Source: miEAA, GO Annotations indirect mature

microRNAs (1):
- rno-miR-378a-3p
